Chronic Periodontitis
Homo sapiens, Rat Genome Database disease ontology annotations

Chronic inflammation and loss of PERIODONTIUM that is associated with the amount of DENTAL PLAQUE or DENTAL CALCULUS present. Chronic periodontitis occurs mostly in adults and was called adult periodontitis, but this disease can appear in young people.

Identifier: DOID:9001004
Synonyms: adult periodontitides; adult periodontitis; chronic periodontitides
Parent terms: is a periodontitis
Evidence codes: EXP inferred from experiment; IAGP association of genotype and phenotype; IEP expression pattern; ISO sequence orthology

Genes annotated directly (29):
- DAB2IP (DAB2 interacting protein): IAGP PMID:25056994
- KCNK1 (potassium two pore domain channel subfamily K member 1): IAGP PMID:25056994
- ITGB2 (integrin subunit beta 2): IEP PMID:21382035
- CXCR4 (C-X-C motif chemokine receptor 4): IEP PMID:21382035
- NES (nestin): IEP PMID:21382035
- TLR2 (toll like receptor 2): severity, IEP PMID:21848608
- IL33 (interleukin 33): IEP PMID:25808546
- TLR3 (toll like receptor 3): severity, IEP PMID:21848608
- DSC1 (desmocollin 1): IEP PMID:21382035
- RAC2 (Rac family small GTPase 2): IEP PMID:21382035
- GSTM1 (glutathione S-transferase mu 1): IAGP PMID:17524385
- RIPK3 (receptor interacting serine/threonine kinase 3): IEP PMID:30814594
- TNFSF11 (TNF superfamily member 11): EXP from CTD PMID:20731768
- IL33R (interleukin 33 receptor): IEP PMID:25808546
- CCL7 (C-C motif chemokine ligand 7): disease progression, IEP PMID:20151806
- VDR (vitamin D receptor): susceptibility, IAGP PMID:14572874
- MMP1 (matrix metallopeptidase 1): IEP PMID:22401717 | severity, IAGP PMID:12622858
- TLR9 (toll like receptor 9): severity, IEP PMID:21848608
- TLR4 (toll like receptor 4): severity, IEP PMID:21848608
- DSG1 (desmoglein 1): IEP PMID:21382035
- IL10 (interleukin 10): IAGP PMID:31055876
- ESR1 (estrogen receptor 1): IAGP PMID:15324358
- MMP2 (matrix metallopeptidase 2): IEP PMID:21382035 | treatment, ISO PMID:24820783
- BRINP3 (BMP/retinoic acid inducible neural specific 3): susceptibility, IAGP PMID:25887438
- CXCL12 (C-X-C motif chemokine ligand 12): EXP from CTD PMID:20731768; IEP PMID:21382035
- CCR2 (C-C motif chemokine receptor 2): IEP PMID:20059422
- MMP9 (matrix metallopeptidase 9): treatment, ISO PMID:24820783
- CCL2 (C-C motif chemokine ligand 2): IEP PMID:20059422
- MIR155 (microRNA 155): treatment, IEP PMID:29517812

Shown not to apply (2):
- ESR1 : no association, IAGP PMID:15324358
- MMP1 : no association, IAGP PMID:15312099
